Organism: Caenorhabditis elegans
Source: Alliance of Genome Resources disease annotations
Evidence codes: IEA electronic annotation

Associated genes (5):
- zmp-2 (Matrix metalloproteinase-B): marker via orthology, IEA based on Mmp9 (Rno)
- K03B8.6 (uncharacterized protein): marker via orthology, IEA based on Mmp9 (Rno)
- zmp-3 (Matrix metalloproteinase-C): marker via orthology, IEA based on Mmp9 (Rno)
- zmp-6 (Peptidase metallopeptidase domain-containing protein): marker via orthology, IEA based on Mmp13 (Rno)
- zmp-5 (Peptidase metallopeptidase domain-containing protein): marker via orthology, IEA based on Mmp13 (Rno)

Disease: meningococcal meningitis
A bacterial meningitis that has material basis in Neisseria meningitidis infection.
Identifier: DOID:0080176
Synonyms: meningococcic meningitis
Parent terms: is a Meningococcal Infections; is a bacterial meningitis
